GO term: 5'-3' DNA helicase activity
Species: Gallus gallus
Database: Gene Ontology annotations
Description: Unwinding a DNA helix in the 5' to 3' direction, driven by ATP hydrolysis.
Identifier: GO:0043139
Synonyms: 5' to 3' DNA helicase activity; ATP-dependent 5' to 3' DNA helicase activity; ATP-dependent 5'-3' DNA helicase activity
Parent terms: is a DNA helicase activity
Aspect: molecular function
Evidence codes: IBA biological aspect of ancestor; IEA electronic annotation; ISS sequence or structural similarity

Genes annotated directly (10):
- PIF1 (PIF1 5'-to-3' DNA helicase): enables, IEA; IBA
- HELZ2 (helicase with zinc finger 2): enables, IBA
- UPF1 (UPF1, RNA helicase and ATPase): enables, IEA
- TWNK (twinkle mtDNA helicase): enables, IEA; ISS
- HELB (DNA helicase B): enables, IBA; IEA
- IGHMBP2 (immunoglobulin mu binding protein 2): enables, IEA; IBA
- DDX11 (DEAD/H-box helicase 11): enables, IEA
- BRIP1 (BRCA1 interacting protein C-terminal helicase 1): enables, IEA; ISS
- DNA2 (DNA replication helicase/nuclease 2): enables, IEA; ISS
- SETX (senataxin): enables, IEA
